Organism: Homo sapiens
Source: DSigDB
Evidence: Therapeutic Target Database

Inhibitor (6):
CDK5, AURKB, GSK3B, AURKC, CDK2, AURKA

Compound: INDIRUBIN-3'-MONOXIME
